# Migraine

Organism: Homo sapiens
Source: Enrichr library Jensen DISEASES
Set type: genes associated with a disease
Resource: http://diseases.jensenlab.org/

Genes (12):
MEF2D, TGFBR2, TRPM8, INA, CPQ, PHACTR1, MMP17, ASTN2, LRP1, MARCHF4, IGLL1, PRDM16
